Organism: Xenopus laevis
Source: Gene Ontology annotations
Aspect: molecular function
Evidence codes: IEA electronic annotation

Genes annotated directly (1):
- adat2.L: enables, IEA

Further genes annotated to more specific terms (1):
adat1.S

GO term: tRNA-specific adenosine deaminase activity
Catalysis of the reaction: adenosine + H2O = inosine + NH4+, in a tRNA molecule.
Identifier: GO:0008251
Synonyms: tRNA-adenosine deaminase activity
Parent terms: is a adenosine deaminase activity; is a catalytic activity, acting on a tRNA
Child terms with annotated genes: tRNA-specific adenosine-37 deaminase activity (1); tRNA-specific adenosine-34 deaminase activity (1)
